Organism: Xenopus tropicalis
Source: Alliance of Genome Resources disease annotations
Evidence codes: IEA electronic annotation

Associated genes (84):
- agtr1 (angiotensin II receptor type 1): implicated via orthology, IEA based on AGTR1 (Hsa); IEA based on Agtr1a (Rno)
- agtr2 (angiotensin II receptor type 2): implicated via orthology, IEA based on Agtr2 (Rno)
- akap12 (A-kinase anchoring protein 12): implicated via orthology, IEA based on AKAP12 (Hsa)
- apoa4 (apolipoprotein A4): marker via orthology, IEA based on APOA4 (Hsa)
- apol3 (apolipoprotein L3): implicated via orthology, IEA based on APOL1 (Hsa)
- cbr1.2 (carbonyl reductase 1, gene 2): marker via orthology, IEA based on Cbr1 (Rno)
- clu (clusterin): marker via orthology, IEA based on Clu (Rno)
- col6a3 (collagen type VI alpha 3 chain): implicated via orthology, IEA based on COL6A3 (Hsa)
- cpb2 (carboxypeptidase B2): implicated via orthology, IEA based on CPB2 (Hsa)
- dgat1 (diacylglycerol O-acyltransferase 1): marker via orthology, IEA based on Dgat1 (Rno)
- dgat2 (diacylglycerol O-acyltransferase 2): marker via orthology, IEA based on Dgat2 (Rno)
- dnm1l (dynamin 1-like): marker via orthology, IEA based on Dnm1l (Rno)
- ermp1 (endoplasmic reticulum metallopeptidase 1): implicated via orthology, IEA based on Ermp1 (Mmu)
- fgf23 (fibroblast growth factor 23, gene 1): marker via orthology, IEA based on Fgf23 (Rno)
- fgf23.2 (fibroblast growth factor 23, gene 2): marker via orthology, IEA based on Fgf23 (Rno)
- fis1 (fission, mitochondrial 1): marker via orthology, IEA based on Fis1 (Rno)
- gpx1 (glutathione peroxidase 1): implicated via orthology, IEA based on GPX1 (Hsa)
- grp (gastrin releasing peptide): marker via orthology, IEA based on Grp (Rno)
- hmgcr (3-hydroxy-3-methylglutaryl-CoA reductase): marker via orthology, IEA based on Hmgcr (Rno)
- il1b (interleukin 1 beta): implicated via orthology, IEA based on IL1B (Hsa), Il1b (Rno) | marker via orthology, IEA based on IL1B (Hsa)
- insr (insulin receptor): implicated via orthology, IEA based on Insr (Rno)
- kl (klotho): marker via orthology, IEA based on Kl (Rno); IEA based on KL (Hsa)
- lepr (leptin receptor): implicated via orthology, IEA based on Lepr (Rno)
- LOC100485189 (trypsin): implicated via orthology, IEA based on KLK1 (Hsa)
- LOC100485347 (trypsin): implicated via orthology, IEA based on KLK1 (Hsa)
- LOC100487533 (trypsin): implicated via orthology, IEA based on KLK1 (Hsa)
- LOC100489252 (thiamine transporter 2): marker via orthology, IEA based on Slc19a3 (Rno)
- LOC100490728 (major histocompatibility complex class I-related gene protein-like): marker via orthology, IEA based on AZGP1 (Hsa)
- LOC100495918 (C-type natriuretic peptide 1): marker via orthology, IEA based on NPPB (Hsa)
- LOC105946938 (interleukin-1 beta-like): marker via orthology, IEA based on IL1B (Hsa) | implicated via orthology, IEA based on IL1B (Hsa), Il1b (Rno)
- LOC116408818 (parathyroid hormone 4-like): marker via orthology, IEA based on PTH (Hsa); IEA based on Pth (Rno) | implicated via orthology, IEA based on PTH (Hsa), Pth (Rno)
- map3k7 (mitogen-activated protein kinase kinase kinase 7): marker via orthology, IEA based on Map3k7 (Rno)
- mas1 (MAS1 proto-oncogene, G protein-coupled receptor): marker via orthology, IEA based on Mas1 (Rno)
- mas1l (MAS1 proto-oncogene like, G protein-coupled receptor): marker via orthology, IEA based on Mas1 (Rno)
- mfn1 (mitofusin 1): marker via orthology, IEA based on Mfn1 (Rno)
- mhc1-uaa (major histocompatibility complex, class I, UA alpha chain): marker via orthology, IEA based on AZGP1 (Hsa)
- mhc1-uba1.2 (major histocompatibility complex, class 1, UB alpha chain, subfamily 1, member 2): marker via orthology, IEA based on AZGP1 (Hsa)
- mhc1-uba12 (major histocompatibility complex, class 1, UB alpha chain, subfamily 12): marker via orthology, IEA based on AZGP1 (Hsa)
- mhc1-uba13 (major histocompatibility complex, class 1, UB alpha chain, subfamily 13, member 1): marker via orthology, IEA based on AZGP1 (Hsa)
- mhc1-uba13.3 (major histocompatibility complex, class 1, UB alpha chain, subfamily 13, member 3): marker via orthology, IEA based on AZGP1 (Hsa)
- mhc1-uba13.4 (major histocompatibility complex, class 1, UB alpha chain, subfamily 13, member 4): marker via orthology, IEA based on AZGP1 (Hsa)
- mhc1-uba16 (major histocompatibility complex, class 1, UB alpha chain, subfamily 16, member 1): marker via orthology, IEA based on AZGP1 (Hsa)
- mhc1-uba16.2 (major histocompatibility complex, class 1, UB alpha chain, subfamily 16 member 2): marker via orthology, IEA based on AZGP1 (Hsa)
- mhc1-uba16.3 (major histocompatibility complex, class 1, UB alpha chain, subfamily 16, member 3): marker via orthology, IEA based on AZGP1 (Hsa)
- mhc1-uba2.2 (major histocompatibility complex, class 1, UB alpha chain, subfamily 2, member 2): marker via orthology, IEA based on AZGP1 (Hsa)
- mhc1-uba4 (major histocompatibility complex, class 1, UB alpha chain, subfamily 4): marker via orthology, IEA based on AZGP1 (Hsa)
- mhc1-uba5 (major histocompatibility complex, class 1, UB alpha chain, subfamily 5): marker via orthology, IEA based on AZGP1 (Hsa)
- mhc1-uba6 (major histocompatibility complex, class 1, UB alpha chain, subfamily 6, member 1): marker via orthology, IEA based on AZGP1 (Hsa)
- mhc1-uba7.6 (major histocompatibility complex, class 1, UB alpha chain, subfamily 7, member 6): marker via orthology, IEA based on AZGP1 (Hsa)
- mhc1-uca (major histocompatibility complex, class 1, UC alpha chain): marker via orthology, IEA based on AZGP1 (Hsa)
- mhc1-uda (major histocompatibility complex, class 1, UD alpha chain): marker via orthology, IEA based on AZGP1 (Hsa)
- mthfr (methylenetetrahydrofolate reductase (NAD(P)H)): implicated via orthology, IEA based on MTHFR (Hsa)
- myh9 (myosin heavy chain 9): implicated via orthology, IEA based on MYH9 (Hsa)
- nfe2l2 (NFE2 like bZIP transcription factor 2): marker via orthology, IEA based on Nfe2l2 (Rno)
- nos3 (nitric oxide synthase 3): marker via orthology, IEA based on Nos3 (Rno)
- nppa (natriuretic peptide A): marker via orthology, IEA based on NPPA (Hsa)
- nqo1 (NAD(P)H dehydrogenase, quinone 1): implicated via orthology, IEA based on Nqo1 (Rno)
- nr4a1 (nuclear receptor subfamily 4 group A member 1): implicated via orthology, IEA based on Nr4a1 (Rno)
- opa1 (optic atrophy 1 (autosomal dominant)): marker via orthology, IEA based on Opa1 (Rno)
- pax2 (paired box 2): marker via orthology, IEA based on PAX2 (Hsa)
- pcsk2 (proprotein convertase subtilisin/kexin type 2): implicated via orthology, IEA based on Pcsk2 (Rno)
- postn (periostin, osteoblast specific factor): marker via orthology, IEA based on POSTN (Hsa)
- ptger2 (prostaglandin E receptor 2): implicated via orthology, IEA based on Ptger2 (Rno)
- ptger4 (prostaglandin E receptor 4): implicated via orthology, IEA based on Ptger4 (Rno)
- rbp4 (retinol binding protein 4): marker via orthology, IEA based on RBP4 (Hsa)
- rnls (renalase, FAD-dependent amine oxidase): marker via orthology, IEA based on Rnls (Rno)
- rtn3 (reticulon 3): implicated via orthology, IEA based on Rtn3 (Mmu)
- sall1 (spalt-like transcription factor 1): marker via orthology, IEA based on SALL1 (Hsa)
- shh (sonic hedgehog): marker via orthology, IEA based on Shh (Rno)
- six2 (SIX homeobox 2): marker via orthology, IEA based on SIX2 (Hsa)
- slc19a1 (solute carrier family 19 (folate transporter), member 1): marker via orthology, IEA based on Slc19a1 (Rno)
- slc19a2 (solute carrier family 19 member 2): marker via orthology, IEA based on Slc19a2 (Rno)
- slc19a3.2 (solute carrier family 19 member 3 gene 2): marker via orthology, IEA based on Slc19a3 (Rno)
- slc19a3.3 (solute carrier family 19, member 3 gene 3): marker via orthology, IEA based on Slc19a3 (Rno)
- slc19a3.4 (solute carrier family 19 member 3 gene 4): marker via orthology, IEA based on Slc19a3 (Rno)
- slc46a1 (solute carrier family 46 (folate transporter), member 1): marker via orthology, IEA based on Slc46a1 (Rno)
- slc9a3 (solute carrier family 9 member A3): implicated via orthology, IEA based on Slc9a3 (Rno)
- synpo (synaptopodin): marker via orthology, IEA based on SYNPO (Hsa)
- tert (telomerase reverse transcriptase): implicated via orthology, IEA based on Tert (Rno)
- tlr9 (toll like receptor 9): implicated via orthology, IEA based on TLR9 (Hsa)
- vcam1 (vascular cell adhesion molecule 1): marker via orthology, IEA based on VCAM1 (Hsa), Vcam1 (Rno)
- vwf (von Willebrand factor): marker via orthology, IEA based on VWF (Hsa)
- wt1 (WT1 transcription factor): marker via orthology, IEA based on WT1 (Hsa)
- xdh (xanthine dehydrogenase): implicated via orthology, IEA based on XDH (Hsa), Xdh (Rno)

Further genes annotated to more specific terms (137):
abca1 abcc2 abcc3 abcg1 acat1 ace adipoq adipor1 adipor2 adrb2 alb apcs.2 apcs.3 apoa1 apoe arg2 bcl2 becn1 bglap bnip3 c6 c6.2 casr cat cat.2
cat.3 ccl4 ccl5 ccr2 cd2ap cd40 cd40lg cfb chga col1a1 col3a1 cpt1a crp.1 crp.2 ctla4 cxcr2 cyba cybb cyp1a1 cyp3a4 cyp3a4.2 cyp3a5 ddc drd1 drd2
edn1 enpp1 epor epx f2 f5 fabp1 fabp2 fcgr1 fcrla fcrlb fgb fn1 gckr ghrl glo1 gsr gstm1 gstt1 gtpbp4 hamp il20 insig2 irs1 itga8
itgb3 keap1 lcat lep lipc LOC100485927 LOC100487054 LOC100487846 LOC100489735 LOC100491214 LOC100494132 LOC100494460 LOC100494743 LOC100494903 LOC100497748 LOC101730739 LOC101731336 LOC101731406 LOC105946710 LOC108644500 LOC116406858 LOC116406860 LOC116412419 lpin1 lpl
lrp2 mbl2 MGC69353 mlxipl mmp1 mmp2 mpo msc mtor ngf nos1 nphs1 nppc nr3c1 pla2g7 pparg ptgds rela retn.3 scaf1 scap scarb1 serpine1 slc22a2 slc9a5
soat2 srebf2 tgfb1 thbd tlr2 tnf tnfrsf11b tnfrsf1a ucp2 XB22062350 XB5857568 XB5960289

Disease: chronic kidney disease
A kidney failure that is characterized by the gradual loss of kidney function, present for a minimum of 3 months. CKD is classified based on cause, glomerular filtration rate (GFR) category (G2-G5), and albuminuria category (A1-A3).
Identifier: DOID:784
Synonyms: chronic kidney diseases; chronic kidney insufficiencies; chronic kidney insufficiency; chronic renal disease; chronic renal diseases; chronic renal failure
Parent terms: is a kidney failure
Child terms with annotated genes: end stage renal disease (154)
